Gene list: chondroitin sulfate proteoglycan biosynthetic process (GO:0050650)
Species: Drosophila melanogaster
Database: FlyEnrichr library GO Biological Process GeneRIF Predicted zscore
Set type: genes predicted for the term from their co-expression with genes already linked to it

Genes (68):
- Nrx-1 (Neurexin 1)
- fz2 (frizzled 2)
- pan (pangolin)
- dally (division abnormally delayed)
- Dscam2 (Down syndrome cell adhesion molecule 2)
- ct (cut)
- Khc-73 (Kinesin heavy chain 73)
- Cirl (Calcium-independent receptor for alpha-latrotoxin)
- sano (serrano)
- ths (thisbe)
- CadN (Cadherin-N)
- rst (roughest)
- bab2 (bric a brac 2)
- stan (starry night)
- fng (fringe)
- noc (no ocelli)
- ab (abrupt)
- Nrx-IV (Neurexin IV)
- sns (sticks and stones)
- Nf1 (Neurofibromin 1)
- wnd (wallenda)
- robo2 (roundabout 2)
- sgg (shaggy)
- rols (rolling pebbles)
- Fas2 (Fasciclin 2)
- Pvf3 (PDGF- and VEGF-related factor 3)
- Eip75B (Ecdysone-induced protein 75B)
- dlg1 (discs large 1)
- Toll-7 (Toll-7)
- Nrg (Neuroglian)
- ci (cubitus interruptus)
- pyd (polychaetoid)
- NetB (Netrin-B)
- shot (short stop)
- drl (derailed)
- comm (commissureless)
- CRMP (Collapsin Response Mediator Protein)
- elav (embryonic lethal abnormal vision)
- unc-13 (unc-13)
- hth (homothorax)
- siz (schizo)
- Dad (Daughters against dpp)
- side (sidestep)
- rg (rugose)
- Egfr (Epidermal growth factor receptor)
- Lrt (Leucine-rich tendon-specific protein)
- PlexB (Plexin B)
- mle (maleless)
- Hr3 (Hormone receptor 3)
- 18w (18 wheeler)
- pk (prickle)
- hbs (hibris)
- Fas3 (Fasciclin 3)
- fra (frazzled)
- AGO1 (Argonaute-1)
- alpha-Spec (alpha Spectrin)
- ed (echinoid)
- beta-Spec (beta Spectrin)
- Ten-a (Tenascin accessory)
- esn (espinas)
- sick (sickie)
- Sema1a (Semaphorin 1a)
- shakB (shaking B)
- tutl (turtle)
- rhea (rhea)
- Tollo (tollo)
- EcR (Ecdysone receptor)
- kug (kugelei)
